# positive regulation of transcription from RNA polymerase II promoter by glucose

Organism: Rattus norvegicus
Source: Gene Ontology annotations
Aspect: biological process
Evidence codes: ISO sequence orthology

Any process involving glucose that activates or increases the rate of transcription from an RNA polymerase II promoter.

Genes annotated directly: involved in, ISO (4):
- Kat2b (lysine acetyltransferase 2B)
- Mlx (MAX dimerization protein MLX)
- Mlxipl (MLX interacting protein-like)
- Ogt (O-linked N-acetylglucosamine (GlcNAc) transferase)

Identifier: GO:0000432
Synonyms: up regulation of transcription from RNA polymerase II promoter by glucose; up-regulation of transcription from RNA polymerase II promoter by glucose; upregulation of transcription from RNA polymerase II promoter by glucose
Parent terms: is a regulation of transcription from RNA polymerase II promoter by glucose; is a carbon catabolite activation of transcription from RNA polymerase II promoter; is a positive regulation of transcription by glucose
